Structure: hepatic sinusoid
Species: Danio rerio
Database: Alliance of Genome Resources curated wild-type expression
Description: Wide thin-walled blood vessels in the liver. The terminal branches of the hepatic portal vein and hepatic artery empty into the sinusoids where the blood mixes. In mammals they have neither venous or arterial markers.  Sinusoids are scattered throughout the parenchyma and appear small and round.
Identifier: ZFA:0005091
Synonyms: hepatic sinusoids
Parent terms: is a anatomical entity; is a blood vessel; part of liver; part of trunk vasculature
Aspect: zebrafish anatomy

Genes expressed here (6):
- mb (myoglobin): (Adult, immunohistochemistry) PMID:19218513
- pglyrp2 (peptidoglycan recognition protein 2): (Adult, immunohistochemistry) PMID:17892854
- pglyrp5 (peptidoglycan recognition protein 5): (Adult, immunohistochemistry) PMID:17892854
- rnasel1 (ribonuclease like 1): (Adult, RNA in situ) PMID:18852033
- gon4la (gon-4 like a): (Adult, RNA in situ) PMID:41935090
- pglyrp6 (peptidoglycan recognition protein 6): (Adult, immunohistochemistry) PMID:17892854
